NFX1 (nuclear transcription factor, X-box binding 1)
Homo sapiens, ChEA3 tissue library, pancreas

Content: genes co-expressed with the factor in samples of this tissue

Co-expressed genes (300):
EFCAB6, ACSM2B, RP11-153M7.3, TIGD1, DDHD1, PRDM7, SPATA6L, WDPCP, PARP15, DNM1P46, FAM241A, FRK, CYSLTR1, RP11-455G16.1, FTO, RP11-216M21.1, OLA1P3, SULT1B1, KPNA5, FSIP2, CRYBB2P1, RP11-646I6.3, ZNF37A, LDHAL6CP, EPB41L4A,
C2CD3, REDIC1, CFAP69, HTRA4, ASB3, C4orf36, UTS2B, TMC2, B4GALNT2, ABCA9, DCDC1, GNRHR2, ZC3H11D, ORC4, RDH16, MORC4, SULT1C5P, CTCFL, CCDC30, TMEM45A, KANSL1L, MCF2L2, ABCC9, KCNV1, CLN5,
HLA-DQA1, RP11-307A17.2, TMEM182, SFT2D2, FPGT-TNNI3K, EFCAB12, NXNL2, TOGARAM2, SCIN, TEX9, TPH2, LINC00680, HELB, RGR, TMEM212, VNN3P, ATXN3, SMAD2, XKR4, UGGT2, HTN1, ASTN2, ANKLE1, PUS7L, USP8,
MGAT4C, KIF6, ZNF519, RPAP2, UNC80, CACNB4, CDKL5, RP11-124L9.2, GYG2P1, LCLAT1, ACSM2A, OPRM1, BLOC1S6, DELEC1, CFAP92, AKR1B15, NOPCHAP1, CA5B, SHISA9, KYNU, SAG, AL023806.1, ATP6V0A2, CCDC122, TEX35,
ZNF585B, STK33, ZNF280D, PRSS40A, ACSBG1, WHAMMP2, ZNF788P, ZNF562, KLRD1, FAM221A, RP11-407P18.1, APOL4, GTF2IP7, RP11-484L7.2, MYLK3, FAM47E, LINC02898, KATNAL2, GALR1, KCNB1, PDE6A, GSTM2, RP11-452D2.2, CSPG4P12, SRARP,
ZNF670-ZNF695, PDE12, FER1L5, PLCD4, RP11-157L3.11, POLR1HASP, SFTPB, RP5-1000K24.2, CPN2, SIGLEC8, CCDC125, KLK2, ZNF470, GOLGA2P5, PCDHA4, IGFL4, INSL6, CTD-2554C21.2, KLHL33, WHAMMP3, ZNF19, LHFPL5, STRC, PEAK1, TPM3P9,
ANKRD20A19P, MTRFR, ACBD7, ZNF44, CORIN, NEGR1, MPP4, CA5A, ALPK1, CYP4A22, ZNF667, ADAM32, ZNF791, KIAA1328, POTEC, PLEKHD1, RP11-551L14.4, MYO15A, KIR3DX1, TCAF2, RP5-1063M23.3, ZNF37BP, ANKRD36BP2, GOLGA2P11, FAM169BP,
ARHGAP22, ZNF445, RP11-169L17.3, ODF2L, SPEF2, DAPK2, MTO1, SHC4, ATP9B, ADCY2, FGF13, CYB5R4, CCDC169, KIAA2012, ERVW-1, ALG11, GRM6, HYDIN, DYNAP, C12orf76, RP11-104H15.12, TTC34, PGBD2, PPIP5K2, CHP2,
POU2AF1, CASP10, GLIPR1L2, SLC22A25, CECR7, ZNF773, CNKSR3, SLC4A5, C4BPB, INO80C, SLC2A5, NTRK3, WFDC1, ASB4, FAM228B, ZNF506, EPPIN, OR7E94P, PTCHD1, HNRNPA1P54, GOSR1, DEPDC5, ZNF382, PATE4, RP11-526D8.7,
LECT2, EFCAB5, STARD9, RPS6KA5, ASPA, GRAMD4P3, SMG1P7, TTC7B, CYB5R5, ZNF26, SLC27A5, ZDHHC15, ZNF471, ACOT11, PPP5D1P, EYS, POTEI, AC008072.1, DNM1P51, MIPOL1, RP11-9J18.1, ADGRD2, OPHN1, GOLGA6L4, CHMP1B2P,
ZKSCAN3, ASH1L, GPATCH2L, EPS15P1, KCTD19, TCEANC2, DNAAF4, CYP8B1, HLA-L, AGO3, MDM4, ZBTB8B, GOLGA8R, CDH8, RP11-203I2.2, RP11-111M22.2, HYKK, HLA-V, AC005154.7, CLN8, CDC20B, IRAK1BP1, REL, OR2A9P, ZNF549,
SGK3, ACKR2, ABCA6, ZNF383, TBCK, MUC7, MAGI2, NEDD4, SLC24A4, AC073333.1, ZNF8, SLC14A2, ZNF200, ADGRF5P1, RASEF, ALOX12P2, RBM28, GOLGA6L22, ZNF891, AP002962.1, SIRPB1, GOLGA2P9, FCAR, ZNF585A, GSG1
